Organism: Saccharomyces cerevisiae S288C
Source: Gene Ontology annotations
Aspect: molecular function
Evidence codes: EXP inferred from experiment; IEA electronic annotation; IMP mutant phenotype

Genes annotated directly (2):
- CSH1 (mannosylinositol phosphorylceramide synthase catalytic subunit CSH1): enables, IMP PMID:12954640; IEA
- SUR1 (mannosylinositol phosphorylceramide synthase catalytic subunit SUR1): enables, IMP PMID:12954640; EXP PMID:9323360; IEA

GO term: inositol phosphorylceramide mannosyltransferase activity
Catalysis of the reaction: a 1D-myo-inositol-1-phospho-N-[(R)-2-hydroxy-very-long-chain fatty acyl]-(R)-4-hydroxysphingoid base + GDP-alpha-D-mannose = an alpha-D-mannosyl-(1,6)-1D-myo-inositol-1-phospho-N-[(R)-2-hydroxy-very-long-chain fatty acyl]-(R)-4-hydroxysphingoid base + GDP + H+.
Identifier: GO:0103064
Parent terms: is a mannosyltransferase activity
